rDNA binding
Rattus norvegicus, Gene Ontology annotations

Binding to a DNA sequence encoding a ribosomal RNA.

Identifier: GO:0000182
Synonyms: ribosomal DNA binding
Parent terms: is a sequence-specific double-stranded DNA binding
Child terms with annotated genes: 5S rDNA binding (3)
Aspect: molecular function
Evidence codes: IBA biological aspect of ancestor; IEA electronic annotation; ISO sequence orthology

Genes annotated directly (2):
- Bend3 (BEN domain containing 3): enables, IBA; IEA; ISO
- Bnc2 (basonuclin zinc finger protein 2): enables, ISO

Genes annotated directly: enables, IEA; ISO (4):
Alkbh2, Macroh2a1, Bnc1, Dhx33

Further genes annotated to more specific terms (3):
Gtf3c2, Maf1, Mtor
